# HP_NARROW_PHILTRUM

Organism: Homo sapiens
Source: MSigDB 2026.2.Hs, Human Phenotype Ontology

Narrow philtrum. Distance between the philtral ridges, measured just above the vermilion border, more than 2 standard deviations below the mean. Alternatively, an apparently decreased distance between the ridges of the philtrum. [PMID:19152422]

Members (6):
TBC1D32, KDM6B, CILK1, PAN2, PDGFRB, SMG8

Exact source: HP:0011829
